Gene set: anorexia
Species: Homo sapiens
Database: Harmonizome dataset GWASdb SNP-Phenotype Associations
Description: A lack or loss of appetite for food (as a medical condition). (Human Phenotype Ontology, HP_0002039)
Link: http://jjwanglab.org/gwasdb/gwasdb2/gwasdb2/go_trait/HP:0002039
Set type: phenotype
Association: gene-phenotype associations by manual GWAS curation
Measurement: genetic association by data aggregation from genome-wide association and other genetic association studies

Genes (25):
GRID1 ZNF804B MCTP1 CAMK1D AKAP6 NTNG1 SGPP2 WWOX NALF1 VGLL4 LRP2 ALDH4A1 QSOX1 CCDC28B LOXL3 FSTL5 FMNL3 SPATS2 E2F5 CRMP1 QPRT ATP2C1 MTHFS DMXL1 PDZD7
